protein modification by small protein conjugation or removal
Macaca mulatta, Gene Ontology annotations

A protein modification process in which one or more groups of a small protein, such as ubiquitin or a ubiquitin-like protein, are covalently attached to or removed from a target protein.

Identifier: GO:0070647
Parent terms: is a post-translational protein modification
Child terms with annotated genes: protein modification by small protein conjugation (633); protein modification by small protein removal (107)
Aspect: biological process
Further genes annotated only to more specific terms: 730
Evidence codes: IEA electronic annotation

Genes annotated directly: involved in, IEA (5):
- SENP6 (SUMO specific peptidase 6)
- SENP3 (SUMO specific peptidase 3)
- SENP7 (SUMO specific peptidase 7)
- SENP5 (SUMO specific peptidase 5)
- SENP8 (SUMO peptidase family member, NEDD8 specific)
